Set: Arthralgia
Species: Homo sapiens
Database: Harmonizome dataset HuGE Navigator Gene-Phenotype Associations
Description: Joint pain. (Human Phenotype Ontology, HP_0002829)
Set type: phenotype
Association: gene-phenotype associations by automated GWAS curation
Measurement: genetic association by text-mining

Genes (17):
COMT, CYP17A1, CYP1A1, CYP27B1, HFE, IL10, IL1A, IL1B, IL1RN, IL2, IL6, ITPA, LTA, MIF, PCSK6, TPMT, VDR
